Organism: Homo sapiens
Source: ChEA3 tissue library, cervix
Content: genes co-expressed with the factor in samples of this tissue

Co-expressed genes (300):
CCNC, SRGAP2B, CDC42SE1, BAG4, BROX, LIPC, TRIM72, CACNA1A, FAM76A, EMCN, AC074141.3, PCNX2, AC006509.7, CTC1, RAB2B, RP1-34L19.1, FAM110D, RP11-345J4.3, GBP1P1, SYCP3, GDPGP1, CNR2, SLC4A1, SCUBE1, HMGN1P14,
ZC2HC1C, PPM1N, RIPPLY3, DCLRE1C, TCEANC, LRRC37A, MIGA1, MIR9-1HG, CEP41, ZNF66, UBTFL11, EMX2, ZNF578, SLITRK1, FAM178B, CDKL1, RAB12, CNDP1, PPIAL4G, ALG14, ENPP1, GNPTAB, ELAVL3, SLC25A48, LRRC19,
RND2, RP11-628J14.1, PPARA, GPATCH2, GPR35, AMER3, HNF1B, ZNF75A, IL1RAPL1, OPRK1, LMO3, SERAC1, POU2F3, ZNF284, ZSWIM1, RP11-325O24.5, SPATA4, CELF5, CACNA1E, TBR1, PIGX, AC008686.1, MMACHC, GPLD1, AC083899.1,
ZNF333, RPS2P45, EFR3B, DPP6, FBXL17, CCNDBP1, HINT3, ICA1L, FMR1, KB-1980E6.2, PSG2, RPS3AP46, ADCY9, GRIA4, RP5-994D16.11, CTD-2062F14.2, STAG2, SIAE, THAP5, KCNMB4, RNASEH2B, C9orf78, PAX5, MYO3B, AC091493.1,
PPIL6, PDE11A, LIN52, FOXB1, GCM1, LLNLF-187D8.1, MS4A10, GPALPP1, SLC30A7, FAM234B, TTC39C, BCL10, AC005086.2, LRRC4C, DOK2, FOXP2, NOVA1, ZNF483, ASGR1, USF1, MIXL1, AFMID, SLC15A1, NIFKP4, ADRB1,
RP11-503N18.5, SLC60A2P1, FGF8, MDGA2, ABC7-42418200C9.1, ADAMTS18, ZNF320, ATP8A2, PCDHB1, SLC26A4, RND1, PAK5, TLCD2, KLLN, ANKS4B, KBTBD7, SLC23A3, FCGR2A, CD3G, PARD6B, BTBD7P1, DAW1, RHD, CD180, CELF4,
CNKSR2, ADD2, ARHGAP44, AGBL2, RP11-154D6.2, AC004386.4, ADNP, U2AF1L4, ZNF570, ZBTB20, ZNF610, LYPD4, KLK2, SKA1, RAB33B, PGBD4, FGF18, GPM6B, LGI1, METTL16, SULT1A1, MEMO1, HP, FAM124A, SLC25A42,
ZNF546, GLRA1, RP11-350G24.2, RP11-93O17.2, ZNF652, POPDC2, RP11-1021N1.1, HMGB3P24, BCLAF1P2, TRIM67, RP11-638L3.4, ZNF285, OR2A2, DNAJB5P1, RP11-788M5.3, SHOX, KRT18P36, RP5-928E24.4, EIF4BP7, RBM23, MYADML, MOGAT3, CT45A8, CT45A9, RNF5P1,
ATP5MC2P4, ZNF683, HABP2, SYT14, ITPRIPL1, RP11-29H23.5, AL354828.1, TLK1, FOXJ1, SARDH, ZNF268, CBX3P9, PDILT, RP11-266L9.1, TPI1P1, TIPE1, HMGN1P16, SFI1, HTATSF1P1, GAPDHP68, IL12RB1, RP1-203P18.1, RPSAP6, SIX3, GLDN,
RAB3B, RP4-569D19.5, ARIH1, SCRG1, ZNF286B, KLHL33, RP11-451G4.2, RP11-820K3.2, HES7, IRX2, AICDA, TMC5, CEBPZOS, CPEB1, IBA57, F8A2, ZNF385D, PLCE1, MYH7B, MTHFD2P1, DPPA4, KLHDC1, FAM161A, RP11-77H9.1, GDF5,
MARVELD3, DPF3, KXD1, GNRHR2P1, RP11-475E11.9, RP11-483G21.3, MARVELD2, FKBP9P1, SNX27, MED15P9, ADAM5, IPO8P1, USP27X, RSRC1, PCDH9, KLK7, TCEANC2, RBBP5, TPSB2, RPL7AP66, NEK5, ITGAD, COMP, ZCCHC4, TNFRSF13C,
GNG3, RP11-717K11.2, SLC41A2, NOVA2, CALHM1, ALDH6A1, AP005901.1, PCSK2, SLC35G5, ANKRD13D, SPMIP5, MTX1LP, MS4A4E, RP11-484L7.1, NEUROD1, TIMM9P3, KLHL30, CACNA1D, RBM20, CTD-2521M24.13, KIF19, SHROOM1, CNGB1, RP11-288C17.1, HCAR1

Transcription factor: DR1 (down-regulator of transcription 1)
